# Primary tooth development (time to first tooth eruption)

Organism: Homo sapiens
Source: Harmonizome dataset GWAS Catalog SNP-Phenotype Associations
Set type: phenotype
Association: gene-phenotype associations by manual GWAS curation
Measurement: genetic association by data aggregation from genome-wide association and other genetic association studies

Genes (11):
BMP4 IGF2BP1 MSRB3 HMGA2 EDA TEX14 ADK CDON CACNB2 OPN1SW C14orf93

Link: https://www.ebi.ac.uk/gwas/search?query=Primary tooth development (time to first tooth eruption)
